Relations of Homo sapiens ZNF488 in curated interaction databases, through Pathway Commons

ZNF488 interacts with APBB2 (IntAct) [PMID 32814053]; ATXN1 (IntAct/BioGRID/HPRD) [PMID 16713569, 32296183, 32814053]; BAG6 (IntAct) [PMID 32814053]; BANP (IntAct/BioGRID) [PMID 25416956]; BTF3 (BioGRID) [PMID 33644029]; CAMK2G (IntAct/BioGRID) [PMID 28514442]; CDK7 (BioGRID) [PMID 36042349]; COL26A1 (IntAct) [PMID 32814053]; CTH (IntAct/BioGRID) [PMID 28514442, 33961781]; CUL2 (BioGRID) [PMID 21145461]; DAB1 (IntAct/BioGRID) [PMID 25416956]; DDIT4 (IntAct) [PMID 32814053]; DDRGK1 (BioGRID) [PMID 32807901]; DMWD (IntAct) [PMID 32814053]; DNALI1 (IntAct) [PMID 32814053]; DR1 (IntAct) [PMID 32814053]; FANCD2 (BioGRID) [PMID 31180492]; GFAP (IntAct) [PMID 32814053]; GOLGA2 (IntAct/BioGRID) [PMID 25416956, 31515488]; GOPC (IntAct/BioGRID) [PMID 28514442, 33961781]; GRN (IntAct) [PMID 32814053]; GTF2B (IntAct) [PMID 32814053]; GTF3C3 (IntAct) [PMID 32814053]; HSPA2 (BioGRID) [PMID 33961781]; HSPA5 (BioGRID) [PMID 33961781, 36042349].
ZNF488 interacts with HSPA6 (BioGRID) [PMID 33961781]; HSPA8 (IntAct/BioGRID) [PMID 28514442, 33961781]; HSPB1 (IntAct) [PMID 32814053]; KIF1B (IntAct) [PMID 32814053]; KLF11 (IntAct) [PMID 32814053]; KRT40 (IntAct/BioGRID) [PMID 25416956]; LATS1 (BioGRID) [PMID 35941108]; LMNA (IntAct) [PMID 32814053]; LUM (BioGRID) [PMID 33961781]; MAGED1 (IntAct/BioGRID) [PMID 25416956]; MYC (BioGRID) [PMID 35013218]; MYCN (BioGRID) [PMID 35013218]; NEFL (IntAct) [PMID 32814053]; NUP58 (IntAct) [PMID 32814053]; OPTN (IntAct) [PMID 32814053]; PKN1 (IntAct) [PMID 32814053]; PRKN (BioGRID) [PMID 35256949]; PRPS1 (IntAct) [PMID 32814053]; PRR20A (BioGRID) [PMID 25416956]; PRR20B (BioGRID) [PMID 25416956]; PRR20C (IntAct/BioGRID) [PMID 25416956]; PRR20D (BioGRID) [PMID 25416956]; PRR20E (BioGRID) [PMID 25416956]; RBPMS (IntAct/BioGRID) [PMID 25416956, 31515488]; REST (BioGRID) [PMID 27976729].
ZNF488 interacts with RIMBP3 (IntAct/BioGRID) [PMID 25416956]; RNF11 (IntAct) [PMID 32814053]; SNRNP70 (BioGRID) [PMID 29802200]; SPRED1 (IntAct) [PMID 32814053]; TRAF2 (IntAct/BioGRID) [PMID 25416956]; TRIM31 (BioGRID) [PMID 34650049]; TSC1 (IntAct) [PMID 32814053]; TUBA3C (BioGRID) [PMID 33961781]; TUBB2A (IntAct) [PMID 32814053]; UBC (BioGRID) [PMID 33141564]; UFL1 (BioGRID) [PMID 32807901]; UQCRC1 (IntAct) [PMID 32814053]; USO1 (IntAct/BioGRID) [PMID 28514442, 33961781]; USP45 (BioGRID) [PMID 19615732]; VBP1 (IntAct) [PMID 32814053]; VCP (BioGRID) [PMID 35562734]; WFS1 (IntAct) [PMID 32814053].